PAX9 (paired box 9)
Homo sapiens, ChIP-Atlas target genes

Method: ChIP-seq peaks within 1 kb of the transcription start site, averaged over public experiments; at most 1,000 genes are listed

Genes ranked by mean peak score (467):
SMG9 SEMA3C TPST1 CAP1 ETHE1 DNMT3B MYLK4 PPP5D1P CALM3 KLF5 MTHFD2L ZFYVE19 DNAJC17 MFSD2A ZMPSTE24 SPATC1L C2orf42 BTBD17 SMIM30 GCK INSM1 MRPS15 ABAT FAM151B KIAA0319
KATNB1 WDR74 ARID4A FASTKD2 LONP2 ABCC11 SMAP2 AMPD3 P4HB PPIE RNASEH2A PXMP4 NUDT2 KIF24 DMRT2 CYP21A2 ATP5MC3 LENG9 ATP10B TIMM9 KIAA0586 NR0B2 AP3M2 SELPLG KLHL36
BCAR1 RPL27 YWHAZ DPP4 LDHB TMEM259 SLC39A8 ASPH EEF2 YKT6 SZRD1 UTP3 PPP1R12B SLC38A8 DTHD1 UBR4 MPND JPT2 SDR39U1 PAX9 USP18 CAMKK1 UBE2I TOP2A SKA2
PRR11 EIF2AK3 GSK3B TSLIG3A CCDC150 NTMT2 TXNDC9 EVI5 EIF5B BMAL1 SOS1 GRAP2 FAM163B EPHB3 DNAJB13 SEPTIN2 NCALD HDLBP CUL4B ITPRID1 TMEM230 ATN1 NEB ZNF24 KDM3A
RETNLB BACH1 PTPN12 GBA1 MAF1 WHAMM ZNF785 AJM1 DNM2 MYCL PAX6 RHNO1 PPFIA4 FOXM1 TOX4 RAB2B HNRNPD MTMR12 BEST1 TAF6L KCTD7 RNF183 CEP41 PRR14 SEMA4B
RGS4 LRCH4 FBXO24 PIPOX PPAN-P2RY11 PPAN GOLGA1 CBX5 PEAK1 KRT8 HMG20A CNOT1 THAP7 ATG2A KHSRP AAR2 POLR2J3 STAT2 STOML2 RLF LIG4 PGM1 RBX1 BDP1 TOM1L2
DRC3 DOLPP1 GLUL GAREM2 TMEM260 PNPLA8 TOMM40 SCYL3 PPP2R5A DNAJC22 MAP1LC3A ACVR1 ZNF764 TAS2R8 RCOR3 OTOS PCYOX1 TENT2 PRAME LARP1 PGBD4 EMC7 DICER1 AHI1 RIOK2
IFT74 RNF125 LINGO2 SP2 SMAD2 WNK1 MUC1 DGKB ZSCAN22 SUPT7L SLC4A1AP USE1 AKT2 TMPRSS7 NRSN2 KRTAP12-1 CABIN1 DHODH PANK2 HPCAL4 EXO5 TMEM237 LOC107986453 HNRNPUL1 AP1S1
NEDD8-MDP1 NEDD8 GMPR2 L2HGDH DMAC2L C4orf51 LMO2 ABCA3 STRN4 RAB5B NRL DCAF11 COX8A GCNT1 ZNF684 TNRC6B HDAC9 ARMCX1 CIC UBALD2 CCDC33 PGP TMEM87A GANC TAGLN3
DYNC2I2 STT3A RNF5 AGPAT1 NAA25 ARPP19 IRAG1 RGS8 ZNF225 TMEM218 SP1 NT5C1A JAKMIP2 GALNT14 CLCN5 FAH MMP10 FAM32A HAPSTR1 OTUD3 SDE2 APLP1 CASP7 PIK3CB MAPK10
WDHD1 SOCS4 UXS1 UGP2 CDK19 AMD1 ROCK1 RHBDD2 TBL2 KLF6 GATAD2B ZFYVE28 TMED1 PPP1R35 CFAP99 CCNI RPS26 NSUN3 DHFR2 CORO2A ILRUN DLG4 ZNF687 ARIH1 ZBTB7A
TMEM94 RFX1 PSMD8 FSTL5 CEP20 SYVN1 GNG12 TSNAXIP1 RANBP10 TCEAL8 SSBP2 MLF2 SSH2 LHFPL1 NOS3 CFAP53 UBAP1L NACAD MPV17L2 FKRP COPZ1 ULK4 CHD9 THBS3 MTX1
HINT2 GRK6 BABAM1 TBC1D9 GTF3C5 ZNF571 ZNF540 SMG7 NGDN FBXO11 ZC3H14 ITPR2 RPH3AL RAB36 SLC14A1 SEMA4F REM2 OSBP NPAS1 MAGI3 EIF2S1 ATP6V1D ASXL1 KMT2A HUS1
EML5 RAB3A KCTD9 EPHX1 CDCA2 MTHFR MINDY2 CLCN6 TYK2 HSP90B1 TMEM126B SMTNL1 DLG2 ARHGEF7 HDGFL2 C22orf39 RGL2 PAXBP1 MSANTD4 ANAPC15 SETD7 GANAB BBX VWA5B1 TMEM31
TXNL4B SLC25A35 DHX38 ORAI3 ZNF524 FIZ1 CBX2 SREBF1 SHC1 POLR2J2 KDM4B CKS1B ZRANB3 ZCCHC12 R3HDM1 EEPD1 TMX2 MED19 TCTN3 RAB10 LMO3 DAPP1 ABCB8 TDRKH SCG5
EEF1AKMT4-ECE2 EEF1AKMT4 ALG3 KLF7 CDC25B MRPL27 EME1 C11orf52 ZNF787 HDX ZC3H6 MGAT4C FLAD1 PTTG1IP PPT1 PGS1 CYLD KPNB1 ST18 MYL6 ENSA SRGAP2 NPC1 MPZL3 RUMY1
MACROD2 DYNC2I1 ZHX3 KLF10 XAB2 MAP7 TEDC1 BMP8B STX6 IKZF4 CLDN9 VCPIP1 UPF2 C8orf44-SGK3 SPTLC2 SRGAP2B MBD4 KMT5C IFT122 RUMY4 RUMY3 ADGRG1 FCGRT TTI2 PDE4D
BAG6 STRA6 RPS29 KDM4A EFHD2 CCDC146 SERINC4 MALL HYPK GATAD2A GARIN4 CIMAP3 MYLK3 NOL4 SLC25A25 PRCC PGAP2 NAIF1 DLAT CHST4 BAZ1B ATP5F1B ZKSCAN2 HSPA1B UBE2D3
NKX2-1 NDUFS3 KBTBD4 RALB EIF2B2 APBB1 SLC25A6 ZBTB20 TMEM53 ARMH1 GREB1 TRIT1 GALC DCP1B ASH1L MFSD6 NKX3-2
